# Top 500 down genes for SARS-CoV-2 infection Day 7 in ferret nasal turbinates from GSE160824

Organism: Homo sapiens
Source: Enrichr library COVID-19 Related Gene Sets 2021
Set type: gene sets from coronavirus studies: infection signatures, host interactors and screen hits
Resource: https://maayanlab.cloud/covid19/

Genes (352):
LCORL, KRIT1, TTN, DDX46, RAPGEF2, MAP2, RALGAPA1, ASAP2, DIAPH2, LARP1B, P4HA3, SF3B1, SSBP2, GEN1, PSD3, ESYT2, LRCH3, AHI1, RWDD3, PARP4, MDM4, CCDC171, TCERG1, PCSK5, PRRX1,
ADGRL2, SYDE2, HMCN1, TET2, PURG, PRKD1, SLC25A36, HFM1, CDKAL1, BCAS3, TCF4, CHIC1, F8, FER, KIF16B, MYOM1, GLS, CCNT2, BBS9, ARHGAP42, MSANTD2, BLID, TRMT44, ZMYM2, ST7,
MOBP, ZNF292, PHF14, KANSL1L, CAPRIN2, ZFC3H1, HELZ, SNCAIP, PTGER3, ALG13, PRP4K, GORAB, ZNF407, MGAM2, RPS6KA5, GTF2A1L, RNF148, TNNI2, NFAT5, RECK, PLCB4, HUS1B, HBS1L, VTI1A, DMTF1,
MPDZ, NKTR, SEC31B, ZMAT1, MSS51, GJC1, HDAC8, POLK, CCSER2, LSMEM2, ATRNL1, STAC3, POU5F2, PDE3A, NEGR1, GCFC2, COQ3, FHL5, UGGT2, SYNPO2, PLAG1, ZDHHC17, JMY, ALX1, CNTNAP4,
RYR2, ZRANB2, TMEM161B, FBXO38, ZBED5, GPC6, DDHD1, PLCB1, BAZ2B, ZBTB20, KDM6A, CLCA1, FILIP1, RUFY4, WNK3, RASA1, ADAMTS3, IL23A, TYW5, DAAM1, SOX5, BRCA2, MAP4K3, CEP192, PLSCR4,
ELP4, TRPC1, STK39, ITGA1, STPG2, CCNL1, NMS, RNPC3, SETD5, TRIM33, LPP, CEP112, RMDN1, DPH6, KIAA0825, TRPS1, ADAMTS6, ADGRG2, PNISR, RUNX1T1, RBM45, HECTD2, CACHD1, PPIP5K2, XPNPEP2,
PKD2L1, LRCH2, OGN, CNOT4, ORC4, CARF, ZMYM4, FANCG, GARNL3, SORBS2, RANBP17, INPP4B, MEF2A, PRR16, CFAP47, ZSWIM6, MARK1, GRM2, SRSF12, BRWD3, NLGN1, NPNT, SRSF5, YARS2, PER2,
NTRK3, CPSF6, RPS6KA6, AFG2A, SREK1, ACOT12, CUBN, SFPQ, MLLT10, ETV1, SLC3A1, CEP85L, ARGLU1, MTFMT, ALDH1A2, JMJD1C, XRCC4, EID3, ADRA2A, GPR52, CDK14, FREM2, SCAPER, CSPP1, ZCCHC4,
CSMD2, AGO3, NRG1, ZNF521, LAMA4, ZNF518A, ZNF331, COBLL1, TTC21B, RTTN, LUC7L, SCP2D1, BNC2, EPC1, MBTD1, KLHL23, FIGN, FNDC1, NDUFAF5, HGF, RAPGEF5, PDE4D, PLEKHH2, DYSF, CDKL5,
EPG5, ZNF660, THOC2, ZNF426, DPP6, CAMK1G, COL14A1, ERC2, ATL2, BRWD1, ULK4, SYCP2, SCN2A, ZNF385D, PRKDC, CHD9, SLCO1C1, PSPC1, FREM1, TIAL1, DCHS2, SLC25A27, GGNBP2, LAMA2, GAB1,
LEKR1, RBM25, PTBP2, NPHP3, ZNF280D, ZNF644, SCML1, RBPMS, ARID4A, SEC24B, RIMKLB, TARBP1, FAM135A, TDRD15, RYR3, B3GALT5, GPR21, MYO9A, TECTA, FNBP4, RHOJ, SSPN, RAPGEF4, PARD3, ARHGEF33,
OGT, PHLDB2, TTC14, B3GALT2, NEXN, PER3, GREM2, NBEA, ADAMTS20, DGKH, ANKRD28, BICD1, NAV3, IMPG2, ZNF10, PHKA1, RNF152, ZNF326, FAM76B, TBC1D19, PAXBP1, METTL25, SLC9A9, SMARCA1, CACNA1D,
TMEM200A, C2CD5, TFAP2C, RNF133, STIM2, ADAMTS5, RRH, MTMR11, CDK8, ADAMTS15, RAD51B, ZNF569, LRRC7, YY2, TTC6, THSD7A, ANG, ZEB1, LDB2, RPA4, ZNF300, CTTNBP2, RIF1, TRA2A, DOCK4,
LUC7L3, CFAP54, FOXP2, USP53, NCKAP5, PIAS2, CLK4, EYA4, RPRD1A, CRISPLD1, FCHO2, TENM1, PAWR, CEP120, VPS13B, PRPF39, PTPRB, KIAA0408, SESTD1, RSRP1, ADHFE1, CCSER1, PTHLH, CDON, TMTC2,
RFX3, KERA

Study: GSE160824
